Organism: Homo sapiens
Source: miEAA, GO Annotations indirect mature

microRNAs (1):
hsa-miR-26b-5p

microRNA set: RNA polymerase III assembly (GO:1990115)
